# Lipoproteins

Organism: Homo sapiens
Source: Harmonizome dataset dbGAP Gene-Trait Associations
Set type: trait
Association: gene-trait associations curated from genetic association studies
Measurement: genetic association by data aggregation from genome-wide association and other genetic association studies

Lipid-protein complexes involved in the transportation and metabolism of lipids in the body. They are spherical particles consisting of a hydrophobic core of TRIGLYCERIDES and CHOLESTEROL ESTERS surrounded by a layer of hydrophilic free CHOLESTEROL; PHOSPHOLIPIDS; and APOLIPOPROTEINS. Lipoproteins are classified by their varying buoyant density and sizes. (Experimental Factor Ontology, EFO_0003836)

Genes (79):
- PLEK (pleckstrin)
- LPA (lipoprotein(a))
- SLC22A2 (solute carrier family 22 member 2)
- LPAL2 (lipoprotein(a) like 2 (pseudogene))
- WDFY4 (WDFY family member 4)
- PLG (plasminogen)
- SLC22A3 (solute carrier family 22 member 3)
- GRIK2 (glutamate ionotropic receptor kainate type subunit 2)
- SERPINB7 (serpin family B member 7)
- MCF2 (MCF.2 cell line derived transforming sequence)
- PLA2G4A (phospholipase A2 group IVA)
- CASC15 (cancer susceptibility 15)
- MAP3K4 (mitogen-activated protein kinase kinase kinase 4)
- RNF43 (ring finger protein 43)
- CYP2A7P1 (cytochrome P450 family 2 subfamily A member 7 pseudogene 1)
- PID1 (phosphotyrosine interaction domain containing 1)
- CFAP299 (cilia and flagella associated protein 299)
- AGPAT4 (1-acylglycerol-3-phosphate O-acyltransferase 4)
- ADD2 (adducin 2)
- SYNE3 (spectrin repeat containing nuclear envelope family member 3)
- FEZ2 (fasciculation and elongation protein zeta 2)
- KCTD16 (potassium channel tetramerization domain containing 16)
- CSMD1 (CUB and Sushi multiple domains 1)
- MACROD2 (mono-ADP ribosylhydrolase 2)
- PTPRD (protein tyrosine phosphatase receptor type D)
- FLVCR2 (FLVCR choline and putative heme transporter 2)
- SLC39A1 (solute carrier family 39 member 1)
- SLC24A2 (solute carrier family 24 member 2)
- TMEM92 (transmembrane protein 92)
- PKIB (cAMP-dependent protein kinase inhibitor beta)
- SNX29 (sorting nexin 29)
- THSD4 (thrombospondin type 1 domain containing 4)
- PTK2B (protein tyrosine kinase 2 beta)
- DCHS2 (dachsous cadherin-related 2)
- IL1RAP (interleukin 1 receptor accessory protein)
- CNTN5 (contactin 5)
- SLC44A3 (solute carrier family 44 member 3)
- YIPF5 (Yip1 domain family member 5)
- GATAD2B (GATA zinc finger domain containing 2B)
- CRIM1 (cysteine rich transmembrane BMP regulator 1)
- SLC9A9 (solute carrier family 9 member A9)
- CTNND2 (catenin delta 2)
- ISM1 (isthmin 1)
- NRXN1 (neurexin 1)
- ALCAM (activated leukocyte cell adhesion molecule)
- CEP128 (centrosomal protein 128)
- CXXC5 (CXXC finger protein 5)
- ZNF599 (zinc finger protein 599)
- ATXN1 (ataxin 1)
- ZNF385D (zinc finger protein 385D)
- IGF2R (insulin like growth factor 2 receptor)
- CSMD2 (CUB and Sushi multiple domains 2)
- PTPRN2 (protein tyrosine phosphatase receptor type N2)
- NOVA2 (NOVA alternative splicing regulator 2)
- FHIT (fragile histidine triad diadenosine triphosphatase)
- NME8 (NME/NM23 family member 8)
- ANKRD60 (ankyrin repeat domain 60)
- GRHL1 (grainyhead like transcription factor 1)
- NFIB (nuclear factor I B)
- KDM4C (lysine demethylase 4C)
- BOK (BCL2 family apoptosis regulator BOK)
- SLC22A1 (solute carrier family 22 member 1)
- NAV2 (neuron navigator 2)
- IMMP2L (inner mitochondrial membrane peptidase subunit 2)
- EPHA8 (EPH receptor A8)
- AARS2 (alanyl-tRNA synthetase 2, mitochondrial)
- SEPTIN9 (septin 9)
- AGBL1 (AGBL carboxypeptidase 1)
- ARID1B (AT-rich interaction domain 1B)
- TRIM42 (tripartite motif containing 42)
- GOLGA5 (golgin A5)
- ASXL3 (ASXL transcriptional regulator 3)
- GPM6A (glycoprotein M6A)
- ZFC3H1 (zinc finger C3H1-type containing)
- CACNA2D3 (calcium voltage-gated channel auxiliary subunit alpha2delta 3)
- SDC2 (syndecan 2)
- SORCS1 (sortilin related VPS10 domain containing receptor 1)
- ENDOD1 (endonuclease domain containing 1)
- NTM (neurotrimin)
